Organism: Homo sapiens
Source: Harmonizome dataset Allen Brain Atlas Prenatal Human Brain Tissue Gene Expression Profiles
Set type: tissue
Association: gene-tissue associations by differential expression of gene across tissues
Measurement: gene expression by microarray

High expression (1326):
PRR23B, DAZ1, MS4A12, TMC3, H2BC18, CABLES2, FSIP2, PRR15, ARMC5, STK32A, BSPH1, TBC1D10A, FLJ20518, OSBPL7, CCL20, DTX3, SERPINB7, LALBA, ABCB11, ASIC3, HTR3D, ZNF414, TTTY15, CDC40, CATSPERQ,
ZCWPW1, DDX20, TRIM50, ADAMTS10, TINAG, LPCAT1, PIGB, VAV1, AREG, HIGD1C, SLC17A7, OR6K6, PRPH2, PPL, TEX12, AOC2, FBXO31, GMFB, ECHDC3, AMHR2, PHYHIP, TFDP1, IL1RN, OR10G3, FURIN,
MYH11, WFDC11, DAP, PRELID3A, TM9SF2, LOC100133315, NUP93, CLSPN, RPGRIP1, FYRD1, MRPS7, SH2D3A, FST, GTF3C2, PYDC1, POMP, KCTD9, LRRIQ3, FCRLB, SLC12A1, LRCH1, MRPS21, ZNF284, AP1M2, IL36R,
GPR52, IZUMO1, RHOF, NFATC2IP, CHCT1, MATN2, ZNF582, RPP38-DT, PYHIN1, SLC5A8, SOX30, CDK5RAP3, OR1L6, PLD6, PPP1R2, SPRYD3, OCM2, MMP23A, CLEC4D, LINC00667, UCA1, KCNT1, RBP3, TFAP2E, PRKACG,
IGF2BP1, IL13, ADAM7, RAVER2, SYDE2, PRDM10-DT, TARS2, KLHL23, EVI5L, SFTPB, REG4, C1orf53, ERCC6L2, PDXDC2P, CEACAM1, SNHG17, L1CAM, UBE3C, ANAPC7, PGBDF, MST1L, MRGPRX4, NRDC, RBMXL2, LINC01144,
PRR5-ARHGAP8, RGS8, HMGN3-AS1, MS4A2, SANBR, NDUFS5, PSTK, DMP1, ERBB3, FAXC, NAT16, LGALS16, ZPBP2, TDRD10, HOXB13, MAPKAPK5-AS1, KDM8, DEGS2, LOC392145, SERPINB4, KLF17, RPP40, FHL3, SS18L2, RTN4IP1,
CCDC78, EME2, IRF6, ANKRD18DP, ABITRAM, WDR73, BICDL2, TNFRSF10B, SLC5A5, MRPL40, LOC100130171, APAF1, FUT7, SLC30A3, TRIM43, RPS21, NDUFS5P7, LINC01260, OR8H2, SEMA4F, KCNA10, TRIM54, CATSPERD, WDR72, AKAP10,
LOC100287704, TUSC1, TET2, GSTCD, ITGA3, CT45A1, CFAP68, LOC254028, SLIRP, GDE1, WHAMM, ARMC10P1, CAPN12, AGXT2, OR10H3, ZNF165, COQ7, SUDS3, TMEM250, HAPLN2, TRIM62, CES5A, LINC01588, ZNF302, MRPL15,
ZSCAN4, NANOS2, PGBD4, NABP1, LIN28A, LSM4, CENPB, LANCL2, PLEKHG7, MTIF2, TASP1, OR5F1, KCNJ1, OR52N2, ALLC, PRDM15, SPON2, BDKRB2, NOD2, CTSE, SLC25A5-AS1, C1DP3, TGFA, OVOL1, SSX9P,
WFDC5, LONRF1, NAT2, THBS4, SGTB, FAT4, SCG5, MST1P2, VPS37C, TCTA, HHIPL2, RNF212, KCNE2, WNT10A, ZNF776, ACP5, DNAJC5G, HIKESHI, TBC1D8B, CRACR2A, FOXD4L4, CSDC2, CA7, RIPK4, TIGD6,
KHDC3L, MPP4, TRIM64EP, LINC00239, PRRT3, GRID1, RSPH10B, FER1L6-AS2, DNAJC7, RABEP1, LCT, ITIH4, LIN28B, ATP5MC1, ARPC3, OR3A2, MICB, CLPSL2, RNASEL, UCN, TUB, PAGE4, GMNC, PLA2R1, MCEMP1,
OLFM1, BBS12, TRPS1, FLJ45513, FAM24B, KDF1, MVB12B, TAF7L, OR7E91P, LEMD3, GP5, HYKK, BLTP2, EEF1A1P9, LETMD1, EPCIP, STPG4, CABP1, CALHM5, COMP, LOC100129361, PTPN1, TRIM61, HJV, NME8,
TXNL4A, KLRD1, PPM1H, ADAM23, TMCO2, NUP50, GMPR2, ZDHHC13, COL9A2, DMRT1, KCNK17, EPDR1, KREMEN2, HAND2, AMZ2, TSPY1, PLXND1, ART4, DENND10, UBXN7, ARL9, OCIAD2, ARHGEF33, DCLK1, RIGI,
PMM2, AMN1, C1orf52, ACTL8, GIPC2, TSPYL5, LOC100132705, SNAP25, DPRX, TSEN54, ATP23, HCAR3, RAMP2-AS1, ERMARD, TAFA2, ASCL2, ADCY5, NCBP2, ACVR2A, HECW2, KRTAP12-1, SLC35A1, RFPL1S, TNNC2, CBX6,
TDRD7, FAM225A, TNFSF4, GPAT4, NUCB2, TMEM126B, NFATC4, C14orf132, IFT122, RIMOC1, ZNF600, FOXK1, FAM187B, NBEAL1, AP2S1, SPNS1, PAH, FAM151A, ACSM1, CACNB2, CFAP57, WASF3, ATP6V0E2-AS1, MUC3B, TSTD1,
SIRPA, PCP2, CCDC32, TRIM68, SPAG7, GTPBP10, TAFA1, AKAP1, OXTR, ZNF146, NT5DC3, RAB11B, SUB1, KCNK12, CNTD1, SLC35E3, PMS2, CMSS1, WFDC3, PBOV1, NRG3, KDELR3, PIGW, ZNF791, PPIAP31,
CLC, SSUH2, AP1S3, NDUFB1, OR13A1, ZKSCAN8, ARL16, ZNF485, MST1, AGAP4, SPEG, SCAMP1-AS1, PIK3R6, BGN, CRISP2, CARD10, MSL1, GRIA2, EGR4, MKRN1, C2CD4D, CNTFR-AS1, TSPYL1, LITATS1, ARMC10,
EXOC2, B4GALT5, ADAM21, HSF4, ITGA2B, PLG, FAM76A, FAM209A, SUN3, TACSTD2, MICAL3, RAD51D, HTR2A, PAX8-AS1, TBK1, GLIS2, TRNT1, UCHL3, FAM3C, CYP19A1, ZNF517, LRRC47, ZNF534, PGC, XKR9,
TRPA1, HDHD3, A4GALT, SLC25A32, ERLIN1, ARMC1, UMODL1, RGL1, LHX9, KLHL27, APOD, FAM131A, IL6ST, ZNF570, SYT2, F8, ERGIC2, FAM209B, GDPGP1, MTFR1L, LINC00615, GNL3, TMEM132A, TOMM5, CLTRN,
C1orf210, KRTCAP3, BATF3, PIGV, CCDC7, S100A14, AMZ2P1, OTUD3, CHRNE, HENMT1, GATA2, POLR3B, ARHGAP44, EMILIN2, GRIN2A, MOBP, SMIM19, LAMP3, AKAP14, LOC100289230, RARS1, F11R, ULK4, TEX46, DUOX1,
MAPK3, LSMEM2, NDUFS4, ABCA17P, GJD3, FCAR, LGALS7B, SAR1B, CYB5A, STYK1, LRRC20, MEIOB, THOC3, NOL12, CYP1B1-AS1, FBXO34, NDUFS5P2, C5orf24, COX7C, SPATA16, LOC100287852, ITGB1BP1, ADAM32, ZC3H15, NGRN,
ZMYND11, ZNF512, ARHGEF25, SNTG2, LOC729313, C8orf44, ATP6V1D, C20orf204, ST6GAL2, KBTBD8, GABRG2, TBC1D7, CHRD, GUCY2C, FAM153A, ENOX1, POLR2B, APOBEC4, FBXO15, FAM153B, USP30-AS1, TPSAB1, NUDC, CHMP1A, LYSMD1,
ALKAL2, ZNF488, CABLES1, EEIG2, ELP3, PMS1, SIRT5, ARV1, ELOVL3, EOLA1, NDUFAB1, LINC00260, WASHC3, ZNF696, ITPKA, LOC642929, LOC644189, CATSPERB, ST20, RCBTB2, DDX3Y, DYNLT2B, KDM1B, MRPS33, BDH1,
OIT3, PRKRA, SCN5A, EFHB, CRLF1, GBA1, BAALC-AS2, PSMC5, RASGRF1, WWC2-AS2, CHLSN, KLHL35, MED21, RNF6, MMGT1, CENPS, LOC126170, CLUL1, DCUN1D5, GABRD, MEPE, KCNS1, SRP72, AMMECR1L, SLED1,
ACTR2, C15orf61, CFAP95, ABHD1, ATG14, C19orf73, LOC100133211, COX15, CDC42BPB, TEN1, C6orf141, DGAT2L6, BDKRB1, KRT78, FUT8-AS1, PLB1, DGAT2, CCNB1IP1, CSE1L, TNFSF11, OGT, ZNF687, NDUFB3, OR6Q1, LINC01341,
ATP6AP2, LY6G6F, ANGPTL8, LIPH, ACSM2A, CENPVL1, LMLN, GUSBP5, POP4, UQCRH, ADPRHL1, CYS1, CFAP46, NRTN, ANKS1B, SLC10A2, COX16, LOC728327, SURF2, OR7G2, DEMA1, TAF11, C2orf80, TMEM132E, MLPH,
KLK7, GRIN2B, LOC619427, SPHKAP, FKTN, PFKFB1, NPFFR2, DCST1, TMEM35A, LSM10, AHSG, VIPR1, IPPK, NOL10, BOLA2, B3GALT1, CFAP47, MTOR, FKBP3, LOC728485, ANKRD28, LOC100132306, PWWP3B, DCBLD1, ZNF829,
CSTL1, NIPAL4, ANKRD11, NDUFAF5, RAB40AL, SH3KBP1, STX17, ISG15, PLA2G2D, DCAF6, SLC25A31, SAP130, EPOR, FH, TTC39C, POU2F2, TIMCCP1, PACSIN1, SLC29A3, BACE1, L1TD1, KLRF1, CERS3, NOCT, GP6,
FOXD4L3, LANCL1, SNAP47, H2BW4P, UQCR10, GOLGA8O, DCD, SPTA1, BRD8, SEMA3D, NDFIP1, TMEM139, PTPRA, MATN1-AS1, AIRE, HRH4, PPIA, NEDD8, TBC1D31, ANKRD23, CLCN4, LRRC9, PDCD5, IPMK, CARTPT,
OXCT2, MTHFD2L, CHIC1, ZNF182, PPP3CB, EXTL1, PRSS16, RFC3, EMC10, B4GALT6, SCN7A, NDUFB6, HSPB9, EXOC8, TMTC4, ARPC5L, ABCC10, TM2D2, DPH2, PLK5, TXLNGY, NMUR2, CHRNB4, PLEKHA8, TNNT1,
CSMD3, SULT1C3, MAN2A2, PCYOX1L, TRAF3, WRNIP1, IARS2, ZFAND1, ATG4A, SMG1P1, COA7, ZNF528, LRPAP1, UBR4, DNAAF1, ZNF619, UBE2T, GJA10, PSMA3, NEK6, LRAT, CARMN, PRORSD1P, TRAK1, DIRAS2,
COL25A1, TIMM17A, NRP2, ARL3, CTAG2, LPAR3, NCAM1, PRKCD, SLC25A14, LRRC74B, TLR7, VENTX, APTX, RASGRF2, COASY, NME1, SKP1, PPWD1, GMEB2, XRCC4, SDCCAG8, TAF5L, NKAPL, HS3ST1, CNOT10,
WWOX, C6, STK4, IRX6, POTED, DNASE2B, CLCN2, ADAMTSL5, SH3BGR, LINC00304, MAPK13, MLYCD, LGALS7, CAMK2D, LAMC2, NDUFC2, HIGD1A, BMP3, ATP2B3, TBC1D9, LINC00315, PAXIP1-DT, MYL11, OR2H1, SEC22C,
ETV7, OXR1, OR5K4, GALR1, COX7A2, PRKAG2, TMIGD2, PTP4A1, ITPKC, COX8C, CFAP206, KIF2A, RPS26P11, ZCCHC17, NCOA7, TMEM38A, DEFA5, RHCE, COPS2, TAFA3, ZNF710, DBX1, ATP6V1E1, DNAJC28, DNAJC19,
SAMD13, INGX, IL4, THAP6, GRIA1, POLR1F, PPP2CA, ASB2, RPSAP15, BTBD3, CFB, MBP, DHX57, ETFRF1, SEC14L3, PMVK, CSAD, GOLGA8A, VN1R5, AMPH, C1QTNF7, TOMM70, MIR663AHG, ERCC6, DLG3,
P2RY6, STARD7, BCL2L10, ITGAL, DIAPH2, UNC5A, DUSP22, ARPIN, FAM225B, CADPS2, DAW1, KLHL2, GRIN2D, GPR158, LOC653602, ZNF12, WFDC2, LOC283683, OSBPL9, SCIN, DIS3L, ZNF613, TRIM37, SLC35E4, PRDM9,
KIFAP3, ZNF75D, AREL1, PHAF1, LOC100132240, CT45A6, OCEL1, FAM168B, RBX1, SPINK6, FHIP1A, CRYBG2, HTR2C, OR51M1, C16orf90, ZNF554, EXOC3L4, SLC4A10, ZNF106, OSGIN1, CPO, GSTM3, MEIG1, TOMM7, ZFP69,
MSH3, C5orf46, ISCA1, TBC1D32, OTUD5, ECHDC1, RAB25, CLIP1, PTCD2, LYZL1, ATRNL1, MDH1B, SNAPC5, SMIM29, SPRR1B, BTNL9, ICA1, RPS6KA6, CELF6, FGF4, MYL12B, FILIP1, TRAPPC13, SHISA5, OR5T3,
CNPY2, GPR157, DOC2A, SACK1F, CYP4Z2P, DTNB, KLHDC2, LOC388955, C5orf34, IL34, MFN1, BCL7A, LYSMD4, OR2S2, ANAPC1, WNT6, MRPS35, AMACR, XYLB, PLAC8L1, MBOAT4, AWAT2, COMMD8, LOC100130093, HYAL1,
LMO1, ANKRD46, KCNG1, AGR2, PRB1, FSD1L, KRTAP20-3, DUSP5, KPRP, HOMER1, DNAJC12, NLRP12, TMEM18, KBTBD6, CETN4P, ACOT4, SPACA3, SOX14, NUDT15, EIF2B3, HTATIP2, ZNF483, AVL9, ADCY6, MMP13,
RAET1K, TRAPPC4, INPP5A, VCPKMT, LIN7A, SBNO2, CFHR5, NLGN3, NCKAP5, PRPS1, HTR7, LYRM2, RAB5IF, SPRY1, NOP10, CHST8, FBXL2, SLC35B3, ACVR1B, SEC31B, PFN4, SPINK2, AMPD2, MRPS11, TRIM65,
LINC02870, GSKIP, LOC401913, SERF1A, KIF9, WIF1, OR13C4, DBH, RAB3B, NPTX1, HNF1B, PANK2, CCDC171, CRYGD, RNF168, RADIL, CFD, SLC66A1LP, DAPK1, GFOD1, CTNNB1, HSF2BP, SAFB2, GSG1, LOC100128775,
ERP29, DNAAF11, ZNF33B, PLXNA1, PRELID1P1, PGBD3, ESR1, TAF7, SH2D2A, EPCAM, LOC391722, PCMT1, GNB5, BIN2, CIMIP2B, NUPR2, TARBP2, TRPC1, C11orf52, MRPS27, GNPTAB, UGT1A9, CNIH2, LOC100294033, EVI5,
TTLL2, AUTS2, MYRIP, DLG4, HTR5A, AMTN, TFAP2D, CDIPTOSP, RPL39L, RAB11A, CPT1C, FAM114A2, TGM6, KDM4D, GPR26, SNRPA1, TMEM266, RUNX1-IT1, LRRC30, RARS2, TENT5B, PHF7, CCDC181, ZNF658, UXS1,
ADCYAP1, SULT1A1, TMSB10, ENTPD6, DUSP18, LVRN, SLC6A15, BZW1, MCTS1, ZDHHC16, C1orf216, ANKRD42, TK2, NUDT2, GON7, OR4C16, PPP1R27, LOC440084, FLJ32790, SLC3A1, SLC16A4, SNX32, MRPL3, ECPAS, AP3B2,
LOC643997, KRT17, OTC, FLJ32742, NRN1, CFAP119, PSMD7, ZFAND2A, GOLGA8EP, ZBED5, GSDMB, GLB1L, SUCO, BOD1L2, NIF3L1, ANOS1, TNFAIP8, FBXO36, DLEC1, OPCML, ENTR1, CPNE6, ADCY8, GBA1LP, NCDN,
PLIN4, ZNF546, IGSF22, ALOX12B, RLIM, COX7B, AMZ1, L3MBTL1, LOC79160, COX18, AK5, C1D, IARS1, GLS, PBDC1, PSG11, CDS1, CCNL2, RTN4, POLN, ENC1, RPP38, C1orf94, VMP1, TIMM8B,
CDHR3, SH2D1A, SARNP, PSME3, GRM6, LOC100130987, ACKR1, EIF3E, HOXA2, HTR1D, OSCP1, CCNO, STXBP2, C16orf95, NFYA, CDK20, AFG3L2, OR6C74, CLEC4G, PPIAL4G, SNHG15, TPM3, ZNF215, SCAMP1, CHIT1,
PANK1, CPED1, IER3, ACBD6, SDR42E1, DCPH1, FOXO1, RALGPS2, ANKEF1, STING1, PSMA6, RYR3, DKFZP434F142, ANKRD19P, PDHB, PLPP6, GJA3, ZKSCAN3, GFM2, MFSD12, TMEM125, CDK8, SRRD, ADO, FLVCR1-DT,
LOC284412, AGAP11, XRCC5, SNORC, STXBP5L, ATP5MK, HSD11B1L, THUMPD3, EPPK1, RIPK2, LAMA3, FLJ40288, COPS4, ZNF140, MXD1, ERC1, TAF13, SPO11, NR2F1-AS1, TNFRSF11A, SYTL1, FAM78B, CLBA1, LOC402644, SMG1P2,
GTPBP4, GABARAPL1, INTS6L, CCDC87, COL6A2, KBTBD3, ADGRB1, TIMCC, ACOT12, ZNF702P, DDX10, ANKIB1, ZNRF4, UVSSA, YPEL1, MSMB, CRACDL, FDXACB1, PRMT9, MAP3K5, ADI1, LTK, GABARAPL2, TAS2R4, UAP1L1,
VBP1, ASCL4, KICS2, FFAR3, SIGIRR, BBS7, CYP2A6, ENTPD7, IKZF5, ZNF780B, UQCRHL, SNAP91, PRKCG, DCUN1D4, GRAMD2A, C20orf202, CLEC9A, ILDR2, ZNF540, OCA2, SP4, HEXIM2, ATXN10, ST3GAL4, MET,
PDE8A, CHSY1, PCAT4, CORO1A, LINGO4, CYP24A1, OR8D1, RXYLT1, WDR45B, AKIRIN1, RHOBTB2, SLC16A7, ARHGAP8, QTGAL, KRT12, ATP1A4, ARG2, CNTNAP2, MGC39545, TNNI1, RASSF7, DMXL2, F2RL3, ZFAND4, CNTN5,
C1QTNF9B

Low expression (287):
FOXF2, CD34, SLC40A1, ICAM3, CXCL8, TIE1, LRRC32, LINC00574, ADCY4, ELOVL1, ITPR3, GBE1, LOC646626, C11orf65, CARMIL1, CNDP1, LRP6, ADA, LAMA2, RGL2, VWF, ESAM, SLC35F4, ZNF763, SRGAP2,
CD82, SALL2, CHST11, ETV6, ROBO4, REEP4, ELOVL2, SERPINE1, IRF2, CAV1, SDE2, FN1, ABHD4, TMEM255B, ANGPTL2, ADCY7, TRAM2, FLT1, GCSH, NAA50, PLAC9, CBX8, CAV3, ANKRD13A, C18orf54,
SSR3, SCRN2, ABCG2, TRIML2, PDLIM2, ISG20, F2RL2, AQP5, SLCO2B1, ADAM15, HOMEZ, IKBKB, NID2, RHOXF2B, UTS2, PKNOX1, CYP27A1, DUSP10, CMTR1, PLAUR, FAM76B, PLAU, COL28A1, CDC14B, BEST1,
TEK, LYVE1, SLC41A2, SERPINH1, SIGLEC8, SMAD9, IGFBP7, IFIT3, PACSIN3, LOC100287825, CRISPLD2, GSX2, SINHCAF, POU2F1, ECM1, SPOPL, L3HYPDH, RHOXF2, PKP3, MYO1E, MANEA, TM4SF18, CSPG4, TCN2, MTMR8,
TCF12, MYO5C, EPC1, MELTF, ELF1, ENG, SFTA3, CAVIN1, AHSP, FLJ42393, ARHGAP31, LOC100288860, RBP1, HLA-DMA, FBXO47, ALAS2, FXYD5, DLX6, MYCT1, DENND5B, IGFBP4, IRAK1, ANGPTL4, WASHC4, ITIH5,
FLJ33534, NOVA1, NKAIN3, C1QTNF12, GPIHBP1, PTGDR2, GBP3, GPR17, FOXL2, ZIC3, SRGN, BCAR3, TMEM204, NOP14, TGFB1, AKNAD1, CIITA, IL1R1, PGM5-AS1, NET1, BORA, SLCO2A1, CLCN7, ZNF772, ACTG2,
LOC442293, GALNT14, TXLNG, KDR, EZR, DISP3, TPRXL, PLEKHH1, ZNF260, ECSCR, CETP, BKGD, ARHGEF1, CYB5R5, BCL6B, UCMA, OR8A1, GMPR, MYO10, TAGLN, CNOT4, DPY19L4, PROCR, ACVRL1, PP12613,
CHST14, ITGA1, COXFA4L2, LIMA1, EDN1, FAM43A, EOGT, XYLT1, BCAN, ITGAX, CAVIN2, TAS2R60, GIMAP4, NXN, DRD1, CPPED1, GLUL, P2RX7, TNNI2, EHD2, ANGPT2, HBZ, ATE1, GSTM2, ZNF114,
NAT1, HIRIP3, ZBED3, KCNQ4, PCBP3, RARRES1, SH3GLB1, ERG, POU2AF1, SYNGR1, SLC51A, HBA1, RAB9A, VAMP5, CDK12, WDR86-AS1, GALNTL5, FGF1, STC2, PLAT, PCDH12, PODNL1, AGMO, ZNRF3, MINDY1,
ADM, SLC52A3, SETD2, GSTA2, HIPK4, SLC12A7, CFAP74, ZNF395, ZFP91, SFTA1P, SNTB1, UBQLNL, GDF3, ACTA2, NCMAP, FOXF1, MKNK1, S100A2, JAM2, GRAMD2B, TMEM253, ZNF440, SPCS2, CDH6, TMC6,
UBXN10, POPDC2, ANXA2P1, LINC02381, TFEB, CLDN5, CCER2, PLCL1, ACOX3, MMP2, SHMT1, KIF13A, MEOX2, CD33, NOSTRIN, LDB2, TCIRG1, FAM120C, TCP11L2, ZNF423, RNF135, TRIM22, MYLK, TTC29, GPSM2,
RXFP1, MS4A4A, MELK, TMEM216, ELMOD2, CD40, FITM2, EPHX2, CARD6, TMEM190, SPATS2L, VPS13B

Gene list: superficial layers of olfactory entorhinal cortex
